TLNRD1
Homo sapiens, miEAA, miRTarBase mature

microRNAs (28):
- hsa-let-7b-5p
- hsa-let-7c-5p
- hsa-miR-1224-3p
- hsa-miR-1260a
- hsa-miR-1260b
- hsa-miR-128-3p
- hsa-miR-1306-5p
- hsa-miR-204-5p
- hsa-miR-211-5p
- hsa-miR-216a-3p
- hsa-miR-27a-3p
- hsa-miR-27b-3p
- hsa-miR-335-5p
- hsa-miR-340-5p
- hsa-miR-3679-3p
- hsa-miR-3681-3p
- hsa-miR-423-5p
- hsa-miR-4287
- hsa-miR-450b-5p
- hsa-miR-4685-3p
- hsa-miR-4793-5p
- hsa-miR-518a-5p
- hsa-miR-5196-3p
- hsa-miR-527
- hsa-miR-548aw
- hsa-miR-574-3p
- hsa-miR-6832-3p
- hsa-miR-9-5p
